# 5-methyl-phenazine-1-carboxylate N-methyltransferase activity

Organism: Pseudomonas aeruginosa PAO1
Source: Gene Ontology annotations
Aspect: molecular function
Evidence codes: IDA direct assay; IEA electronic annotation

Catalysis of the reaction: phenazine-1-carboxylate + S-adenosyl-L-methionine = 5-methyl-phenazine-1-carboxylate + S-adenosyl-L-homocysteine.

Genes annotated directly (1):
- phzM (phenazine-specific methyltransferase): enables, IDA PMID:17253782; IEA

Identifier: GO:0102168
Parent terms: is a methyltransferase activity
